Organism: Homo sapiens
Source: Enrichr library PFOCR Pathways 2023
Set type: genes read from a pathway figure of a published paper
Resource: https://pfocr.wikipathways.org/

Genes (15):
LTBP1, SMAD7, TGFB2, PITX2, ACVR2B, BMPR1B, ZFYVE16, SMURF2, ACVRL1, SMAD5, BMP8A, BMPR2, TGFBR2, THBS1, ACVR1C

Gene list: PMC4303015 F2
Study: PMC4303015
